GO term: exploration behavior
Species: Gallus gallus
Database: Gene Ontology annotations
Description: The specific behavior of an organism in response to a novel environment or stimulus.
Identifier: GO:0035640
Synonyms: exploration behaviour; exploratory behavior; exploratory behaviour
Parent terms: is a behavior
Child terms with annotated genes: locomotory exploration behavior (4)
Aspect: biological process
Evidence codes: IEA electronic annotation

Genes annotated directly: involved in, IEA (5):
NOG, SLC1A1, CHRD, AGTR2, LRRK2

Further genes annotated to more specific terms (3):
BLOC1S6, CRBN, DRD4
